Organism: Homo sapiens
Source: Harmonizome dataset GDSC Cell Line Gene Expression Profiles
Set type: cell line
Association: gene-cell line associations by differential expression of gene across cell lines
Measurement: gene expression by microarray

High expression (130):
OCRL MAPK12 MAPK11 DCUN1D4 PDGFRA SLC12A7 RECQL CNTNAP1 KIF1C MLF2 HMOX1 PLPBP DDHD2 NUP155 CNNM2 KIF4A MPPE1 HAUS7 NTAN1 CEP55 FOXM1 APEH NRG2 ICE1 PDGFB
HDAC3 PDE4A NSDHL PADI2 NR2F6 RPA1 PTMS USP5 PPP2R5D TBXA2R FOXJ2 GAS2L1 BAG4 NDUFS6 STYK1 CERS2 CUEDC2 LSM1 RASL10A PEMT MCM5 NR2F1 PDGFC LAMC3 TEAD4
SLC9A6 CAND2 ATN1 MAGEA1 TAF6 BRD9 SLITRK5 MAP3K20 C1RL TNNT1 TRIP13 HMGN4 TULP3 MARCHF2 PIAS3 MYO1C ZNF467 SHC1 WNK1 NALF2 MTRF1L MINDY1 ADIPOR2 SDHAP1 MARCHF8
CITED2 B4GALNT1 TMEM14B RAB5C NAGA HEXIM1 CLSTN3 INA CPNE7 MTMR11 WBP11 PLA2G2E TRIO CIC PITPNC1 HPS1 NME4 MAP3K12 GLI1 CCT5 EMG1 PLD2 NEFH NRBP1 ADGRL2
VARS1 STX10 CBX6 CEP70 YARS2 NCAPD2 SF3B4 TARBP1 IQCE SGK1 TNFRSF1A MICA SRA1 KCTD17 SIX3 OCEL1 DIAPH2 DLGAP1 IFT27 BAG3 CIB1 SNF8 CDCA3 TOR1AIP2 DLC1
ZFR LDB1 NUP43 USP46 WDR70

Low expression (149):
- ALDH6A1 (aldehyde dehydrogenase 6 family member A1)
- CTSZ (cathepsin Z)
- CLDN3 (claudin 3)
- RRP8 (ribosomal RNA processing 8)
- TSG101 (tumor susceptibility 101)
- RANGRF (RAN guanine nucleotide release factor)
- NCR2 (natural cytotoxicity triggering receptor 2)
- SLC9A5 (solute carrier family 9 member A5)
- SLC6A20 (solute carrier family 6 member 20)
- OXNAD1 (oxidoreductase NAD binding domain containing 1)
- SLC14A1 (solute carrier family 14 member 1 (Kidd blood group))
- LIG4 (DNA ligase 4)
- GCHFR (GTP cyclohydrolase I feedback regulator)
- PTX3 (pentraxin 3)
- KIF13B (kinesin family member 13B)
- IPO4 (importin 4)
- BTG1 (BTG anti-proliferation factor 1)
- PDHX (pyruvate dehydrogenase complex component X)
- CADM3 (cell adhesion molecule 3)
- SLC7A8 (solute carrier family 7 member 8)
- CALHM2 (calcium homeostasis modulator family member 2)
- CBR3 (carbonyl reductase 3)
- SARAF (store-operated calcium entry associated regulatory factor)
- ZNF586 (zinc finger protein 586)
- RGS3 (regulator of G protein signaling 3)
- PRDX2 (peroxiredoxin 2)
- ITGBL1 (integrin subunit beta like 1)
- NPR2 (natriuretic peptide receptor 2)
- EFNB2 (ephrin B2)
- SAMD9 (sterile alpha motif domain containing 9)
- MDK (midkine)
- SLC35A3 (solute carrier family 35 member A3)
- SLC27A2 (solute carrier family 27 member 2)
- BAMBI (BMP and activin membrane bound inhibitor)
- PUM3 (pumilio RNA binding family member 3)
- TGFB1I1 (transforming growth factor beta 1 induced transcript 1)
- MGST2 (microsomal glutathione S-transferase 2)
- HAO2 (hydroxyacid oxidase 2)
- ARFIP2 (ARF interacting protein 2)
- PLA2G5 (phospholipase A2 group V)
- PAH (phenylalanine hydroxylase)
- ADAM2 (ADAM metallopeptidase domain 2)
- ME1 (malic enzyme 1)
- ANKRD7 (ankyrin repeat domain 7)
- APIP (APAF1 interacting protein)
- RLN2 (relaxin 2)
- IFI16 (interferon gamma inducible protein 16)
- TMEM80 (transmembrane protein 80)
- GTF2B (general transcription factor IIB)
- CIITA (class II major histocompatibility complex transactivator)
- MYH15 (myosin heavy chain 15)
- CSF1R (colony stimulating factor 1 receptor)
- ZNF195 (zinc finger protein 195)
- TIMM13 (translocase of inner mitochondrial membrane 13)
- MAN1C1 (mannosidase alpha class 1C member 1)
- AQP3 (aquaporin 3 (Gill blood group))
- TSC22D3 (TSC22 domain family member 3)
- TNS1 (tensin 1)
- CADPS2 (calcium dependent secretion activator 2)
- QDPR (quinoid dihydropteridine reductase)
- FCER1A (Fc epsilon receptor Ia)
- GLRX (glutaredoxin)
- GAST (gastrin)
- NTN1 (netrin 1)
- FKRP (fukutin related protein)
- RAPGEF4 (Rap guanine nucleotide exchange factor 4)
- ASS1 (argininosuccinate synthase 1)
- STAP2 (signal transducing adaptor family member 2)
- MYBPC3 (myosin binding protein C3)
- PLA2G10 (phospholipase A2 group X)
- TSPAN31 (tetraspanin 31)
- PDGFD (platelet derived growth factor D)
- S100A13 (S100 calcium binding protein A13)
- RNF114 (ring finger protein 114)
- JAG1 (jagged canonical Notch ligand 1)
- GTF2H1 (general transcription factor IIH subunit 1)
- HNF4A (hepatocyte nuclear factor 4 alpha)
- NFE2 (nuclear factor, erythroid 2)
- SRPX2 (sushi repeat containing protein X-linked 2)
- CDC37L1 (cell division cycle 37 like 1, HSP90 cochaperone)
- BACH1 (BTB domain and CNC homolog 1)
- SLC6A4 (solute carrier family 6 member 4)
- NR4A1 (nuclear receptor subfamily 4 group A member 1)
- ABHD4 (abhydrolase domain containing 4, N-acyl phospholipase B)
- FSTL4 (follistatin like 4)
- DENND2A (DENN domain containing 2A)
- ELP3 (elongator acetyltransferase complex subunit 3)
- COMMD3 (COMM domain containing 3)
- PTGDR (prostaglandin D2 receptor)
- ACSM3 (acyl-CoA synthetase medium chain family member 3)
- GABRB1 (gamma-aminobutyric acid type A receptor subunit beta1)
- CD44 (CD44 molecule (IN blood group))
- TIMM10B (translocase of inner mitochondrial membrane 10B)
- XPO7 (exportin 7)
- TBX4 (T-box transcription factor 4)
- TNFRSF10D (TNF receptor superfamily member 10d)
- TAAR2 (trace amine associated receptor 2)
- TMEM140 (transmembrane protein 140)
- RLF (RLF zinc finger)
- CCIN (calicin)
- SH3BP2 (SH3 domain binding protein 2)
- PC (pyruvate carboxylase)
- CFHR4 (complement factor H related 4)
- ETS2 (ETS proto-oncogene 2, transcription factor)
- TMPRSS11D (transmembrane serine protease 11D)
- H2BC14 (H2B clustered histone 14)
- IL9R (interleukin 9 receptor)
- SEMA6A (semaphorin 6A)
- SNTB1 (syntrophin beta 1)
- CD163 (CD163 molecule)
- DIO2 (iodothyronine deiodinase 2)
- ALX4 (ALX homeobox 4)
- ZNF639 (zinc finger protein 639)
- CYP2B6 (cytochrome P450 family 2 subfamily B member 6)
- BET1L (Bet1 golgi vesicular membrane trafficking protein like)
- S100A11 (S100 calcium binding protein A11)
- PDLIM4 (PDZ and LIM domain 4)
- GPR25 (G protein-coupled receptor 25)
- PDPN (podoplanin)
- SLC16A4 (solute carrier family 16 member 4)
- NRXN2 (neurexin 2)
- RAG2 (recombination activating 2)
- ACADL (acyl-CoA dehydrogenase long chain)
- HERPUD1 (homocysteine inducible ER protein with ubiquitin like domain 1)
- UBL3 (ubiquitin like 3)
- HSPB8 (heat shock protein family B (small) member 8)
- OR7E24 (olfactory receptor family 7 subfamily E member 24)
- MPL (MPL proto-oncogene, thrombopoietin receptor)
- SIGIRR (single Ig and TIR domain containing)
- INSR (insulin receptor)
- ADGRF5 (adhesion G protein-coupled receptor F5)
- USP47 (ubiquitin specific peptidase 47)
- ING1 (inhibitor of growth family member 1)
- PSG5 (pregnancy specific beta-1-glycoprotein 5)
- SLC3A1 (solute carrier family 3 member 1)
- MPHOSPH10 (M-phase phosphoprotein 10)
- POLR3D (RNA polymerase III subunit D)
- ANKRA2 (ankyrin repeat family A member 2)
- SETD6 (SET domain containing 6, protein lysine methyltransferase)
- DAAM1 (dishevelled associated activator of morphogenesis 1)
- UPB1 (beta-ureidopropionase 1)
- MTUS1 (microtubule associated scaffold protein 1)
- PSMD7 (proteasome 26S subunit, non-ATPase 7)
- IL12RB1 (interleukin 12 receptor subunit beta 1)
- MYBPH (myosin binding protein H)
- PUM1 (pumilio RNA binding family member 1)
- APBA1 (amyloid beta precursor protein binding family A member 1)
- CTR9 (CTR9 component of Paf1/RNA polymerase II complex)
- RNF121 (ring finger protein 121)

Set: NCI-H1703
